# RANOLAZINE

Organism: Homo sapiens
Source: Probes & Drugs

Targets (42):
- SCN2B (sodium voltage-gated channel beta subunit 2): inhibitor
- SCN7A (sodium voltage-gated channel alpha subunit 7): inhibitor
- KCNH2 (potassium voltage-gated channel subfamily H member 2): biochemical pActivity 5.14; cellular pActivity 4.89
- ADRA2A (adrenoceptor alpha 2A): biochemical pActivity 4.89; cellular pActivity 5.11
- SCN11A (sodium voltage-gated channel alpha subunit 11): inhibitor
- CACNA1F (calcium voltage-gated channel subunit alpha1 F): inhibitor
- SCN2A (sodium voltage-gated channel alpha subunit 2): inhibitor
- SCN10A (sodium voltage-gated channel alpha subunit 10): inhibitor
- KCNJ12 (potassium inwardly rectifying channel subfamily J member 12): inhibitor
- BLM (BLM RecQ like helicase): biochemical pActivity 4.5
- CACNA1D (calcium voltage-gated channel subunit alpha1 D): inhibitor
- PMP22 (peripheral myelin protein 22): biochemical pActivity 4.12
- ADRA1B (adrenoceptor alpha 1B): antagonist
- ADRB1 (adrenoceptor beta 1): antagonist; biochemical pActivity 5.11
- ADRA1A (adrenoceptor alpha 1A): biochemical pActivity 4.89; cellular pActivity 5.77
- KCNJ14 (potassium inwardly rectifying channel subfamily J member 14): inhibitor
- CACNA1S (calcium voltage-gated channel subunit alpha1 S): inhibitor
- SCN3A (sodium voltage-gated channel alpha subunit 3): inhibitor
- CACNB4 (calcium voltage-gated channel auxiliary subunit beta 4): inhibitor
- LMNA (lamin A/C): biochemical pActivity 5.2
- SCN5A (sodium voltage-gated channel alpha subunit 5): blocker; biochemical pActivity 5.16; cellular pActivity 5.17; drug target
- NPSR1 (neuropeptide S receptor 1): biochemical pActivity 4.6
- SCN9A (sodium voltage-gated channel alpha subunit 9): inhibitor
- DRD3 (dopamine receptor D3): biochemical pActivity 4.75
- SCN3B (sodium voltage-gated channel beta subunit 3): inhibitor
- PLG (plasminogen): modulator
- SCN1B (sodium voltage-gated channel beta subunit 1): inhibitor
- KCNJ2 (potassium inwardly rectifying channel subfamily J member 2): inhibitor
- ADRA1D (adrenoceptor alpha 1D): antagonist
- ADRA2C (adrenoceptor alpha 2C): biochemical pActivity 5.85
- SCN4A (sodium voltage-gated channel alpha subunit 4): inhibitor
- CACNB1 (calcium voltage-gated channel auxiliary subunit beta 1): inhibitor
- SCN1A (sodium voltage-gated channel alpha subunit 1): inhibitor
- CACNB3 (calcium voltage-gated channel auxiliary subunit beta 3): inhibitor
- CACNB2 (calcium voltage-gated channel auxiliary subunit beta 2): inhibitor
- CACNA1C (calcium voltage-gated channel subunit alpha1 C): inhibitor
- KCNJ4 (potassium inwardly rectifying channel subfamily J member 4): inhibitor
- ADRB2 (adrenoceptor beta 2): biochemical pActivity 5.24
- SCN4B (sodium voltage-gated channel beta subunit 4): inhibitor
- HTR2B (5-hydroxytryptamine receptor 2B): cellular pActivity 4.96
- SCN8A (sodium voltage-gated channel alpha subunit 8): inhibitor
- ADRA2B (adrenoceptor alpha 2B): biochemical pActivity 4.77
